Organism: Xenopus laevis
Source: Gene Ontology annotations
Aspect: biological process
Evidence codes: IEA electronic annotation; ISS sequence or structural similarity

Genes annotated directly (2):
- catip.L (ciliogenesis associated TTC17 interacting protein L homeolog): acts upstream of or within, ISS
- cfap126.L (cilia and flagella associated protein 126 L homeolog): acts upstream of or within, ISS

Genes annotated directly: acts upstream of or within, IEA (5):
- cep78.L (centrosomal protein 78kDa L homeolog)
- ift140.L (intraflagellar transport 140 L homeolog)
- wdr19.L (WD repeat domain 19 L homeolog)
- rttn.S (rotatin S homeolog)
- ift172.L (intraflagellar transport 172 L homeolog)

Further genes annotated to more specific terms (118):
arl3.S, armc9.L, b9d1.L, b9d2.L, bbof1.L, bbs1.L, bbs2.S, bbs7.L, camsap3.L, ccdc39.L, ccno.L, ccno.S, cep126.L, cep131.L, cep20.L, cep41.L, cep41.S, cep70.L, cep89.L, cfap20.S, cfap44.L, cfap46.L, cfap53.L, cibar1.L, cibar1.S,
cibar2.L, clxn.S, daw1.S, dclk1.S, dcx.L, dcx.S, dnaaf10.L, dnaaf11.L, dnaaf19.L, dnaaf2.L, dnaaf3.L, dnaaf6.L, dnaaf8.L, dnah12.L, dnah3.S, dnali1.S, drc1.L, drc2.S, dvl1.L, dvl1.S, dvl2.L, dvl3.L, dvl3.S, dync2i1.L, dync2i1.S,
dync2li1.S, dzip1.L, dzip1l.L, dzip1l.S, e2f4.S, fbf1.L, foxj1.2.L, foxj1.L, foxj1.S, fto.L, gsn.L, gsn.S, hyls1.S, ift122.L, ift25.L, ift43.L, ift46.S, ift70a.S, ift74.L, ift74.S, ift81.L, ift81.S, intu.S, iqcb1.L, kif19.S,
kif3b.L, kif3b.S, kif3c.L, kif3c.S, macir.L, mcidas.S, mkks.L, notch1.S, nphp3.L, odad3.L, odad4.L, pcm1.L, pierce1.S, poc1a.L, poc1b.L, rabl2b.L, rabl2b.S, rfx2.L, rfx2.S, rsph6a.L, rsph9.L, septin2.L, septin2.S, septin7.L, spef1.S,
tbc1d31.L, tekt1.L, tekt1.S, tekt2.L, tekt2.S, tekt3.L, tekt3.S, tmem237.L, tmem67.S, tpx2.L, trappc14.L, ttc8.L, txndc15.L, wdpcp.L, wdr11.L, wdr35.S, yif1b.L, zmynd10.L

GO term: cilium organization
A process that is carried out at the cellular level which results in the assembly, arrangement of constituent parts, or disassembly of a cilium, a specialized eukaryotic organelle that consists of a filiform extrusion of the cell surface. Each cilium is bounded by an extrusion of the cytoplasmic membrane, and contains a regular longitudinal array of microtubules, anchored basally in a centriole.
Identifier: GO:0044782
Synonyms: microtubule-based flagellum organization
Parent terms: is a organelle organization; is a plasma membrane bounded cell projection organization
Child terms with annotated genes: ciliary basal body organization (7); intraciliary transport (16); cilium assembly (111); cilium disassembly (1)
